Organism: Mus musculus
Source: MSigDB 2026.2.Mm, Mammalian Phenotype Ontology

Members (6):
Vps54, Pfas, Alx4, Nipbl, Hcfc1, Baz1b

Gene list: MP_UPTURNED_SNOUT
muzzle has a curve or tilt such that the tip points upwards
Exact source: MP:0006411
